# Typhoid fever

Organism: Homo sapiens
Source: Enrichr library Rare Diseases AutoRIF ARCHS4 Predictions
Set type: genes associated with a disease
Resource: https://amp.pharm.mssm.edu/geneshot/

Genes (200):
TNFRSF14, PSAP, AOAH, PLEKHO1, TGFB1, TOM1, CD53, IFI30, HK3, TYMP, FTL, GNAI2, TMEM127, MYO1F, FCER1G, CD14, IRF5, HLA-E, ARRB2, HCK, NCF2, SIGLEC1, IFI35, NCKAP1L, LSP1,
VSIR, IRF7, THEMIS2, ARHGAP45, TPP1, CYBB, PIK3R5, CTSB, ARAP1, FCGRT, ARHGAP30, NINJ1, PTAFR, FGR, NPL, ICAM1, MOB3C, IFNGR2, IRF1, STAT6, SBNO2, AMPD3, MYO9B, RPS6KA1, CEBPB,
OAS1, LGALS9, HLA-DRB1, NCF1, PILRA, NFKB2, LAPTM5, C5AR1, MYD88, ELF4, GPR84, OGFR, CD4, ITGAX, VASP, PRKCD, LYN, CORO1A, SH3BP1, CSF2RB, IRF9, CSK, LILRB4, TNFSF13, SHKBP1,
LILRA6, OSCAR, SLC15A3, BCL3, CASP5, TNIP1, HLA-A, GMIP, STAT5A, ADORA2A, CASP4, SLAMF7, NFKBIE, IL6R, ACSL1, MPEG1, CAPG, CCRL2, TMBIM1, TFEB, SPI1, TNFAIP2, RHOG, MX2, CTSH,
LILRB2, RASSF5, SQOR, VAV1, ADA2, NADK, GRN, NFKB1, PTPN6, CD163, SLC7A7, LAP3, CTSS, NOD2, ARHGAP27, NCF4, PLCB2, CCR5, LITAF, ZC3H12A, TICAM1, CREG1, PARP12, CTSD, LRRC25,
AQP9, TAP1, TCIRG1, NCF1B, AP5B1, C3AR1, PPM1M, SLC43A2, EFHD2, MYO1G, SRC, TRIM25, IL10RA, ADGRE2, LCP2, CSF1R, LILRB1, SELPLG, PLAUR, MGAT1, TNFRSF1B, CD68, ANXA11, GBP2, IL17RA,
EHD1, WAS, ELL, ADGRE5, TBXAS1, FMNL1, PLEKHO2, STK40, APOBR, ARHGAP4, SECTM1, CCR1, CD274, PARP10, CYTH1, C1QC, C1QA, UNC93B1, RIN3, SIRPA, WIPF1, PIK3AP1, NCF1C, CTSZ, HCLS1,
SIGLEC9, TLR2, LILRB3, GPSM3, ARPC1B, LCP1, NFAM1, FERMT3, GRAMD1A, TRAF1, PPP1R18, STXBP2, RELB, STX11, DHX58, TYROBP, TLR8, SMAP2, ADAM8, MAN2B1, EMILIN2, CYBA, CYTH4, RNF19B, HLA-B
